# Wfdc13

Organism: Mus musculus
Source: miEAA, miRTarBase mature

microRNAs (5):
mmu-miR-185-5p, mmu-miR-1942, mmu-miR-3473a, mmu-miR-741-3p, mmu-miR-882
